# regulation of neuron projection arborization

Organism: Homo sapiens
Source: Harmonizome dataset GO Biological Process Annotations 2023
Set type: biological process
Association: gene-biological process associations from curated gene annotations
Measurement: association by literature curation

Genes (15):
MAP3K13 NCOA2 DVL2 FZD4 SPRY3 MOV10 DVL1 DLG4 MACF1 MYO9A NTNG1 MFSD2A DVL3 NTNG2 WNT5A

Link: http://amigo.geneontology.org/amigo/term/GO_0150011
